# fungiform papilla morphogenesis

Organism: Bos taurus
Source: Gene Ontology annotations
Aspect: biological process
Evidence codes: IEA electronic annotation

The process in which the anatomical structures of the fungiform papilla are generated and organized. The fungiform papilla is a mushroom-shaped papilla of the tongue.

Genes annotated directly (2):
- SIX4 (SIX homeobox 4): involved in, IEA
- SIX1 (SIX homeobox 1): involved in, IEA

Further genes annotated to more specific terms (1):
- HDAC1 (histone deacetylase 1)

Identifier: GO:0061197
Parent terms: is a anatomical structure morphogenesis; part of tongue morphogenesis; part of fungiform papilla development
Child terms with annotated genes: fungiform papilla formation (1)
